# DLX6 (distal-less homeobox 6)

Organism: Homo sapiens
Source: ChEA3, ARCHS4 co-expression library
Content: the 300 genes whose expression follows the factor's most closely across public RNA-seq samples

Co-expressed genes (300):
DLX5, DLX2, MLLT11, GAD1, DLX1, CEP68, ATAT1, SLC32A1, SOX11, CRMP1, NOL4L, JPT1, NRXN3, FNBP1L, NXPH1, LHX6, TUBA1A, YWHAQ, STMN1, KLHL7, USP11, PDZRN4, NREP, GSTA4, MARCHF6,
DPYSL5, INA, CRB1, SP9, MAGED4B, GNG2, SCYL3, SOX4, PAFAH1B3, SLC25A48, FXYD6, MAGED4, TUBB2B, MAGEL2, PCDHB2, TUBB3, PFN2, MYO15A, MACROH2A2, RTN1, VSTM2A, TUBB2A, NYAP2, FAM110B, RTN3,
RAD54L2, HSDL1, H3-3B, DBN1, SSBP2, LHX8, RUFY3, REEP1, ZNF688, LRRC69, RUFY2, BLCAP, TCF4, WASF1, WSB1, TRIM13, TRIM36, SPATA4, HEPACAM, PDE1A, RPL12P11, TMEM35A, ZNF708, GRIA4, TERF2IP,
CXADR, ST8SIA2, SLC60A2P1, OR7E115P, MAPK10, CD200, KBTBD6, SLC16A14, HDAC2, PAK5, PJA1, ACTL6B, MORN4, MARCKSL1P2, ZSWIM5, HMGN1P14, MYADML, NOG, NKX2-1, SYT14, SOX6, EPHA5, PKIA, TAGLN3, BRD3,
CADM1, FOXG1, NAP1L3, SOX1, PDZD7, FEZ1, ZC2HC1A, RCN2, RBM4B, KLF7, SIAH3, CEP170, ZNF821, ARX, MED15P8, GDAP1, ZNF300, PCDHB1, PGAP1, RBFOX2, ARL4D, EFR3B, COX15, CTNNA2, GRIA1,
HTATSF1P1, ZNF713, MAGED1, RNF122, GPR85, ANKRD46, BTF3L4, LIN52, HMGN1, GPLD1, GAPDHP72, DAAM1, ZNF536, TTC3, REM2, ELAVL4, ANOS2P, NTNG1, WDR47, SHOX, CELF4, TMEM68, RO60, ZNF333, MED19,
MRFAP1L1, BTBD7P1, NARF, CEP170P1, AASDHPPT, TUBB2BP1, RAB2B, MIX23, CCDC88A, SRGAP1, SUZ12P1, LY6H, SCIN, RBM22P2, LYPD4, TUBAP2, PHYHIPL, KLC1, GDAP1L1, RBM18, CNR2, PAPSS1, NMS, ZNF66, PIK3R3,
HSF2, TRO, TMEM169, SLC25A45, CLASP2, FAM124A, ITFG1, MAP2, MAGEH1, PAK3, ALG14, IP6K2, ZNF737, STMN4, TMSB15A, SERINC1, UPF1, SLITRK1, GABRA2, DTD1, ZNF414, ENO2, USP9YP5, ATP5F1A, MMAB,
MOGAT3, BRD8, MTHFD2P1, ZFAND6, RND3, HSBP1, NUDT10, NOVA2, HACD3, LRRC49, NOVA1, NOL4, SIX6, BPNT1, SMARCE1, ATXN7L3, FAM120A, LRRC40, PXYLP1, PNMA8A, CSRNP3, SVBP, JAKMIP2, ZNF286B, DCAKD,
GABRA3, PLD5, ZNF557, U2AF2, RPS3AP46, TLN1, SCLY, GET1, ACVR2A, TM2D3, ZC4H2, RAB3IP, BLTP2, CCDC90B, UBE2V2, ARID3A, ZFP37, CNOT7, ST8SIA5, SPATA17, WDR1, KIFAP3, ISY1-RAB43, COA8, NFE2L1,
RAD23B, PNMA1, LPIN3, TSG101, CRIPT, ZNF260, SVOP, NOP9, PDE4C, FLII, PGBD4P2, MYO3B, FZD3, PSPHP1, CDKL1, ZNF292, MAPK8, VRK3, DCX, SLCO5A1, ZNF606, PGBD4, H2BW2, TNRC6B, RPSAP48,
ZBTB8B, SNTG1, ZNF891, TULP4, RPS6KA6, APH1A, MLEC, NUDT11, AKT1, GANAB, METTL6, MYH9, PARP2, LMO3, ADD2, PRPSAP2, FAM13C, SP1, ATCAY, NDN, CELF5, BEX4, MSN, ZNF91, ARK2C
